# Fraxin

Organism: Homo sapiens
Source: Probes & Drugs

Targets (5):
- CA9 (carbonic anhydrase 9): biochemical pActivity 6.43
- CA7 (carbonic anhydrase 7): biochemical pActivity 5.41
- CA12 (carbonic anhydrase 12): biochemical pActivity 5.13
- CA13 (carbonic anhydrase 13): biochemical pActivity 5.01
- CA1 (carbonic anhydrase 1): biochemical pActivity 5.3
